folic acid:proton symporter activity
Rattus norvegicus, Gene Ontology annotations

Enables the transfer of a solute or solutes from one side of a membrane to the other according to the reaction: folic acid(out) + H+(out) = folic acid(in) + H+(in). The main folic acid symporter is the Proton-Coupled Folate Transporter (PCFT/SLC46A1), which has similar affinity for transport of reduced folates (5-methyl THF, 5-formyl THF) and folic acid.

Identifier: GO:0140211
Parent terms: is a folic acid transmembrane transporter activity; is a solute:proton symporter activity
Aspect: molecular function
Evidence codes: IEA electronic annotation; ISO sequence orthology

Genes annotated directly (1):
- Slc46a1 (solute carrier family 46 member 1): enables, IEA; ISO
